Organism: Mus musculus
Source: miEAA, NPInter mature

microRNAs (1):
mmu-miR-124-3p

microRNA set: Zbtb6
